GO term: positive regulation of cell-substrate adhesion
Species: Dictyostelium discoideum
Database: Gene Ontology annotations
Description: Any process that increases the frequency, rate or extent of cell-substrate adhesion. Cell-substrate adhesion is the attachment of a cell to the underlying substrate via adhesion molecules.
Identifier: GO:0010811
Parent terms: is a regulation of cell-substrate adhesion; is a positive regulation of cell adhesion
Regulates: positively regulates cell-substrate adhesion
Child terms with annotated genes: positive regulation of substrate adhesion-dependent cell spreading (2)
Aspect: biological process
Evidence codes: IMP mutant phenotype

Genes annotated directly (3):
- rasG (Ras GTPase): acts upstream of or within, IMP PMID:39789437
- gpaH (G-protein subunit alpha 8): acts upstream of or within, IMP PMID:23665473
- DDB_G0288977 (IQGAP-related protein): acts upstream of or within, IMP PMID:39789437

Further genes annotated to more specific terms (2):
rapA, rapB
